Gene list: SUZ12-16625203-MESC-mouse
Species: Mus musculus (genes given as human orthologs)
Database: Harmonizome dataset ChEA Transcription Factor Binding Site Profiles
Study: PMID:16625203
Set type: transcription factor binding site profile
Association: gene-transcription factor binding site profile associations from low-throughput or high-throughput transcription factor functional studies
Measurement: association by data aggregation

Genes (1171):
ABCA4 ABCA5 ABCB1 ABHD15 ABHD3 ABHD6 ABTB2 ADAM10 ADAM12 ADAMTS1 ADAMTS18 ADAMTS19 ADAMTS2 ADAMTS20 ADAMTS5 ADARB2 ADCY2 ADCY8 ADCY9 ADCYAP1R1 ADD2 ADGRA2 ADGRB2 ADM ADORA1
ADORA3 ADRA1A ADRA1D ADRA2B ADRB1 AEBP1 AGBL2 AJM1 ALDH1A2 ALK ALOX12B ALOX15 ALX3 ALX4 AMER2 ANGPT1 ANKH ANKRD33B ANO5 ANTXR1 ANTXR2 AP3S1 APBA2 APP AR
ARG2 ARHGAP20 ARHGAP31 ARSB ARX ASB13 ASB3 ASCL1 ASIC1 ASPHD2 ASTN2 ATF3 ATG9B ATOH1 ATOH8 ATP12A ATXN1 AVP AVPR1A B3GAT2 B4GALNT1 B4GALNT2 BACE2 BACH2 BAIAP2L1
BARHL1 BARHL2 BARX1 BARX2 BCAN BCL11A BCL2L11 BCL6B BDKRB2 BDNF BEND7 BHLHA9 BHLHE22 BHLHE23 BHLHE41 BICC1 BMI1 BMP2K BMP3 BMP4 BMP6 BMP7 BMP8A BMPER BRINP1
BTG3 BTN1A1 C14orf39 C1orf115 C1QL1 C1QL3 C1QTNF4 C2orf81 C3orf70 CA11 CA4 CA5B CA7 CABP7 CACNA1E CACNA1G CACNA2D3 CACNB3 CACNG4 CADM3 CADPS2 CALCA CALN1 CALY CAMK1D
CAMK2D CAMKK1 CARD10 CASKIN1 CASP12 CASR CAV1 CAVIN1 CBLN2 CBLN4 CBS CBX2 CBX4 CBX8 CCBE1 CCER1 CCKBR CCND2 CCR10 CCR9 CCSER1 CD14 CD24 CD70 CD82
CD83 CDC50B CDC6 CDH11 CDH13 CDH2 CDH20 CDH22 CDH4 CDH8 CDK14 CDK5R2 CDKN2A CDKN2C CDS1 CDX2 CEBPA CELF4 CELSR2 CGAS CH25H CHCHD2 CHGB CHRD CHST11
CHST15 CHST2 CHST8 CIMAP1B CLDN23 CLIC6 CLMP CLSTN1 CNIH3 CNN3 CNPPD1 CNR1 CNTFR CNTNAP1 COCH COL12A1 COL15A1 COL19A1 COL26A1 COL27A1 COL2A1 COL4A1 COL4A2 COL8A2 COLEC12
COMP CORIN CPNE7 CRABP1 CREB1 CRHBP CRHR1 CRMP1 CRTC3 CRYBA2 CTIF CUEDC1 CWH43 CX3CL1 CXCL12 CXCL14 CXCL16 CXCL5 CXCR4 CXXC4 CYGB CYP1B1 CYP24A1 CYP26A1 CYP27B1
DAAM2 DACH1 DACT1 DBX1 DCC DCDC2 DENND5B DGAT2 DIO3 DIPK1C DISC1 DKK1 DKK2 DLK1 DLL1 DLL4 DLX1 DLX2 DLX3 DLX4 DMBX1 DMRT2 DMRT3 DMRTA1 DMRTA2
DNAJA4 DNAJB3P DNAJC22 DPF3 DPP10 DPYSL4 DPYSL5 DRD4 DRGX DTX3L DUOXA1 DUOXA2 DUSP14 DUSP2 DUSP26 DUSP7 EBF1 EBF2 EBF3 EBF4 ECPAS EDARADD EDN1 EEF1A2 EEPD1
EFHD1 EFNA5 EFNB2 EFR3A EGFLAM EGFR EGR2 EGR3 EGR4 ELFN1 ELOVL4 EMILIN2 EMILIN3 EN1 EN2 ENO2 ENPP1 EOMES EPAS1 EPB41L4B EPC2 EPHA5 EPHA7 EPHA8 EPHB1
ERLEC1 ERP29 ESPN ESRP2 ESX1 ESYT3 ETNK2 EVA1A EVX1 EVX2 FAAH FAM110C FAM110D FAM171B FAM204A FAM241A FAM78A FAXC FBLN7 FBN1 FBN2 FEV FEZF2 FFAR4 FGF11
FGF18 FGF19 FGF20 FGF3 FGF5 FGF8 FGF9 FGFR3 FGFRL1 FGL2 FHL2 FJX1 FLI1 FLRT2 FLT1 FLT3 FLT4 FNDC4 FOXA1 FOXA2 FOXB2 FOXC1 FOXC2 FOXD1 FOXD4
FOXE1 FOXE3 FOXF1 FOXF2 FOXL2 FOXQ1 FRAS1 FRAT1 FRMD6 FRZB FST FSTL4 FXYD7 FZD1 FZD10 FZD2 FZD3 FZD6 FZD7 FZD8 GAB1 GAB2 GABRA1 GABRA2 GABRA4
GABRA5 GABRB1 GABRB2 GABRG3 GAD2 GADD45G GALNT12 GALNT17 GALNT18 GALNT3 GALNT6 GATA3 GATA4 GATA5 GATA6 GBX2 GCGR GDF10 GDF6 GDF7 GDNF GFRA1 GFRA2 GGN GHSR
GJA9 GJB2 GLRB GNAL GNAO1 GOLIM4 GP5 GPAT3 GPC5 GPHN GPR12 GPR149 GPR150 GPR26 GPR6 GPR83 GPRC5B GPSM2 GRAMD1B GREM2 GRHL2 GRIA2 GRID1 GRID2IP GRIK1
GRIK2 GRIN2A GRIN2C GRK4 GRM1 GRM3 GRM7 GRP GSC GSC2 GSDMC GSTM5 GSX1 GSX2 GUCY2EP H2AC1 H2BC1 H2BC3 HAND1 HAPLN4 HDGFL3 HECTD2 HECW2 HELT HES1
HES5 HES7 HEY2 HEYL HHEX HHIP HIC1 HIP1 HIPK2 HIVEP3 HLA-A HLX HMGA2 HMX1 HMX2 HMX3 HOXA1 HOXA10 HOXA11 HOXA13 HOXA2 HOXA3 HOXA4 HOXA5 HOXA6
HOXB1 HOXB13 HOXB2 HOXB3 HOXB4 HOXB6 HOXB7 HOXB8 HOXC10 HOXC12 HOXC4 HOXC5 HOXC6 HOXC9 HOXD10 HOXD11 HOXD13 HOXD9 HPCAL4 HPSE HR HS3ST1 HS3ST3B1 HS6ST3 HSD17B1
HSF4 HSPA1A HSPA1B HSPA1L HTR1A HTR1B HTR1F HTR5BP HTR6 HTR7 HTRA1 ID3 IER5 IFNLR1 IGDCC3 IGF1 IGF2 IGFBP4 IGFBP5 IGFBP6 IGFBPL1 IGSF21 IHH IL15RA IL17RA
IL6R INSM1 INSM2 IRF2 IRF4 IRF5 IRS4 IRX1 IRX2 IRX3 IRX4 IRX5 ISL1 ISL2 ISLR2 ITGA7 ITPKA ITPR2 JPH1 JUN KAZALD1 KBTBD12 KBTBD2 KCNA1 KCNA2
KCNA3 KCNA5 KCNA6 KCNAB2 KCNC4 KCND2 KCNF1 KCNH1 KCNIP4 KCNJ2 KCNJ8 KCNK12 KCNK13 KCNK2 KCNMA1 KCNQ3 KCNS2 KCNS3 KCTD15 KCTD8 KIF1A KIF26B KIRREL3 KLF2 KLHL1
KREMEN2 KRT12 KRT8 KY KYAT3 LATS2 LEF1 LEPR LGR5 LHFPL6 LHX2 LHX3 LHX5 LHX6 LHX8 LIMCH1 LMBRD1 LMO1 LMX1A LMX1B LOXL3 LPAR3 LPL LRAT LRATD1
LRATD2 LRBA LRFN5 LRP8 LRRC8C LRRK1 LRRN1 LRRTM1 LRRTM3 LTB4R2 LTBP2 LTC4S LUZP2 LY6H LYPD1 LYPD3 LYZ LYZL4 MAB21L1 MAB21L2 MACROD2 MAFA MAFB MAGEL2 MAN1C1
MAP3K1 MAP3K21 MAP3K5 MAP7D1 MAPT MARVELD3 MAST1 MATN4 MC4R MDGA2 MEF2A MEGF11 MEIS1 MEOX2 MESP1 METRNL MFSD2A MINAR1 MIXL1 MKX MLLT3 MLXIPL MMP12 MMP15 MMP16
MMP17 MMP9 MNX1 MOXD1 MPP2 MPP3 MRC2 MSX1 MSX2 MTCL3 MTNR1B MYC MYOD1 NAB2 NAGS NALF2 NDNF NEBL NEFL NEFM NEGR1 NELL1 NETO1 NEUROD2 NEUROG1
NEUROG2 NEUROG3 NFATC1 NFIA NFIB NFIC NFIL3 NFIX NHLH2 NIBAN1 NID1 NIN NIPAL4 NKD1 NKD2 NKX1-2 NKX2-2 NKX2-3 NKX2-4 NKX2-5 NKX2-6 NKX2-8 NKX3-2 NKX6-1 NKX6-2
NMBR NMNAT2 NOD1 NOG NOL4 NOP14 NOTUM NPAS1 NPAS2 NPAS4 NPHP4 NPHS2 NPNT NPPC NPR3 NPTX1 NPTX2 NPY NPY2R NR2E1 NR2F2 NRN1 NRP1 NRP2 NRROS
NSG1 NT5E NTF3 NTN1 NTN4 NTRK1 NTRK2 NTRK3 NTSR2 NXN NXPH2 OAF OCLN OLIG1 OLIG2 OLIG3 ONECUT1 ONECUT2 ONECUT3 OPCML OPRD1 OR10C1 OR56A3 OSMR OSR1
OSR2 OTP OTX1 OTX2 OVOL1 OVOL2 OXT P2RX2 P3H2 PAQR4 PAQR9 PARM1 PARP12 PARP9 PAX1 PAX2 PAX3 PAX5 PAX6 PAX7 PAX8 PAX9 PCDH1 PCDH10 PCDH18
PCDH7 PCDH8 PCDHA2 PCDHA3 PCDHA4 PCDHA6 PCDHA7 PCDHB17P PCDHB3 PCDHB8 PCDHGA10 PCDHGA11 PCDHGA12 PCDHGA2 PCDHGA3 PCDHGA4 PCDHGA5 PCDHGA8 PCDHGA9 PCDHGB2 PCDHGB5 PCDHGB6 PCDHGB7 PCDHGC3 PCDHGC4
PCDHGC5 PCSK1 PCSK5 PCSK9 PDE3A PDE4DIP PDGFRA PDIK1L PDX1 PDZD7 PEG10 PELI2 PENK PFDN4 PGR PHACTR1 PHF19 PHF24 PHLDA2 PHLDB1 PHOX2B PIANP PIK3AP1 PITX1 PITX3
PKIB PKP1 PLBD1 PLCXD3 PLEKHG3 PLK5 PLLP PLPPR1 PLPPR5 PLXNA4 PLXNC1 PMP22 PNMT PODXL PODXL2 POU3F2 POU3F3 POU3F4 POU4F2 POU4F3 PPARA PPFIA2 PPM1E PPM1L PPP1R14C
PPP2R2C PRAG1 PRDM1 PRDM16 PRDM8 PRIMA1 PRKAG2 PRKCA PRKD1 PRKG2 PROK2 PROKR2 PROX1 PRR5L PRSS12 PTGER3 PTGER4 PTGIR PTH1R PTHLH PTP4A2 PTPN13 PTPRO PTPRT PTPRU
PTX3 PXDC1 PYGB RAB20 RAB38 RAB6B RAMP2 RASD1 RASGRF1 RASGRF2 RASSF5 RAX RBMX RBP4 RCSD1 REEP1 REL RELN REM1 RGL3 RGMA RGS10 RGS17 RGS2 RGS20
RGS7BP RHBDL3 RHEB RHOD RHOJ RIMS2 RIPK4 RIPPLY3 RNF144B RNF150 RNF220 RNF24 RO60 ROBO2 ROR1 ROR2 RPUSD4 RRS1 RTN4R RTN4RL1 RTN4RL2 RXRG RYR2 SAMD14 SAMD5
SARM1 SCARF2 SCD SCUBE1 SDC3 SDK2 SEL1L3 SEMA3A SEMA3C SEMA3D SEMA3E SEMA5B SEMA6A SEMA6D SERINC2 SERPINE2 SEZ6 SEZ6L SFRP1 SFRP2 SFRP5 SGCE SGIP1 SGK3 SGPP1
SH3RF3 SHC3 SHE SHH SHOX2 SHTN1 SIDT1 SIM1 SIRAL1 SIX1 SIX2 SIX3 SIX6 SKOR1 SLC10A7 SLC13A5 SLC16A11 SLC16A2 SLC16A9 SLC17A6 SLC17A7 SLC1A6 SLC22A3 SLC22A4 SLC24A2
SLC25A21 SLC30A2 SLC30A3 SLC32A1 SLC34A2 SLC35F1 SLC38A3 SLC5A12 SLC6A2 SLC6A4 SLC7A10 SLC7A8 SLC9A9 SLCO1C1 SLCO2A1 SLCO3A1 SLFN5 SLIT2 SLITRK3 SMARCA2 SMO SMOC2 SMPD1 SNAP91 SNCAIP
SNPH SNX33 SOBP SORCS2 SOWAHB SOX18 SOX21 SOX7 SOX8 SOX9 SP7 SP8 SPOCK3 SPON1 SPSB1 SPTSSB SRD5A2 SRMS SSTR1 SSTR4 ST14 ST6GAL2 ST8SIA2 ST8SIA3 ST8SIA4
ST8SIA6 STAC STAC2 STEAP4 STK10 STK32B STK32C STXBP6 SUSD6 SVEP1 SYCP1 SYN2 SYNPO2L SYT10 TACSTD2 TAFA3 TAL1 TAL2 TAP2 TBR1 TBX15 TBX18 TBX2 TBX20 TBX3
TBX4 TBX5 TCF21 TDRD6 TEC TFAP2B TFAP2C TFAP2D TFAP2E TGFB1 TGFB2 TGFBR1 THBD THPO THSD7B THY1 TIAM2 TLCD4 TLL1 TLX1 TLX2 TLX3 TM6SF1 TMEFF2 TMEM114
TMEM116 TMEM121B TMEM132E TMEM163 TMEM178A TMEM215 TMEM229A TMOD2 TMPRSS2 TMTC1 TNFAIP2 TNFRSF11A TNFRSF19 TNFRSF1B TNFSF11 TNRC18 TOX TP73 TPM1 TPM2 TPPP TRAF4 TRAF5 TRHDE TRIL
TRIM44 TRIM50 TRIM65 TRIM9 TRPC4 TRPC5 TRPC6 TRPV4 TSHZ1 TTC39C TUBB4A TULP1 TWIST2 U2AF2 UBASH3B UBE2J1 UBE2Q2 UCHL5 UCN UNC13B UNC5B UNC5C UNC5D UNCX URI1
USP44 UST VAV3 VAX1 VAX2 VGLL2 VIPR1 VOPP1 VSTM2B VSTM4 VSX1 VSX2 VWC2 WDR54 WLS WNT1 WNT10A WNT16 WNT2 WNT2B WNT3 WNT3A WNT5A WNT5B WNT6
WNT7A WNT9B WRAP73 WT1 YAF2 YBX2 ZAR1 ZBTB46 ZBTB7C ZC3HAV1 ZC3HAV1L ZEB2 ZFPM1 ZFPM2 ZIC1 ZIC2 ZIC4 ZMIZ1 ZNF467 ZNF503 ZNRF4
